Gene set: hyperphosphorylation
Species: Homo sapiens
Database: Harmonizome dataset GeneRIF Biological Term Annotations
Set type: biological term
Association: gene-biological term associations from literature-supported statements describing functions of genes
Measurement: association by literature curation

Genes (91):
- ADD2 (adducin 2)
- AKT1 (AKT serine/threonine kinase 1)
- ALK (ALK receptor tyrosine kinase)
- APP (amyloid beta precursor protein)
- ATR (ATR checkpoint kinase)
- BAD (BCL2 associated agonist of cell death)
- BAX (BCL2 associated X, apoptosis regulator)
- BCL2 (BCL2 apoptosis regulator)
- BCL2L11 (BCL2 like 11)
- BTRC (beta-transducin repeat containing E3 ubiquitin protein ligase)
- CALM1 (calmodulin 1)
- CAMK2A (calcium/calmodulin dependent protein kinase II alpha)
- CAMK2G (calcium/calmodulin dependent protein kinase II gamma)
- CCNB1 (cyclin B1)
- CDC25C (cell division cycle 25C)
- CDK1 (cyclin dependent kinase 1)
- CDK5 (cyclin dependent kinase 5)
- CDKN1A (cyclin dependent kinase inhibitor 1A)
- CEBPA (CCAAT enhancer binding protein alpha)
- CELF1 (CUGBP Elav-like family member 1)
- CHRNE (cholinergic receptor nicotinic epsilon subunit)
- CLK1 (CDC like kinase 1)
- COPS5 (COP9 signalosome subunit 5)
- CSNK1A1 (casein kinase 1 alpha 1)
- CSNK2A1 (casein kinase 2 alpha 1)
- CTTN (cortactin)
- DLG1 (discs large MAGUK scaffold protein 1)
- DPYSL2 (dihydropyrimidinase like 2)
- DUT (deoxyuridine triphosphatase)
- DYRK1A (dual specificity tyrosine phosphorylation regulated kinase 1A)
- E2F1 (E2F transcription factor 1)
- EIF2AK1 (eukaryotic translation initiation factor 2 alpha kinase 1)
- EIF4EBP1 (eukaryotic translation initiation factor 4E binding protein 1)
- EMD (emerin)
- ESR1 (estrogen receptor 1)
- FOXK2 (forkhead box K2)
- GJA1 (gap junction protein alpha 1)
- GP6 (glycoprotein VI platelet)
- GRK2 (G protein-coupled receptor kinase 2)
- GSK3B (glycogen synthase kinase 3 beta)
- H2AX (H2A.X variant histone)
- HSPA5 (heat shock protein family A (Hsp70) member 5)
- HSPB1 (heat shock protein family B (small) member 1)
- IGF1 (insulin like growth factor 1)
- IL23R (interleukin 23 receptor)
- IL2RA (interleukin 2 receptor subunit alpha)
- IRAK1 (interleukin 1 receptor associated kinase 1)
- KAT2B (lysine acetyltransferase 2B)
- KRT18 (keratin 18)
- KRT8 (keratin 8)
- LGMN (legumain)
- LRRK2 (leucine rich repeat kinase 2)
- MAPK14 (mitogen-activated protein kinase 14)
- MAPT (microtubule associated protein tau)
- MIR125B1 (microRNA 125b-1)
- MYD88 (MYD88 innate immune signal transduction adaptor)
- NBN (nibrin)
- NLRP12 (NLR family pyrin domain containing 12)
- NUP62 (nucleoporin 62)
- PDK3 (pyruvate dehydrogenase kinase 3)
- PIK3CG (phosphatidylinositol-4,5-bisphosphate 3-kinase catalytic subunit gamma)
- PLK1 (polo like kinase 1)
- POLR2A (RNA polymerase II subunit A)
- PPP2CA (protein phosphatase 2 catalytic subunit alpha)
- PPP2R2B (protein phosphatase 2 regulatory subunit Bbeta)
- PRKACA (protein kinase cAMP-activated catalytic subunit alpha)
- PRKCA (protein kinase C alpha)
- PRKCB (protein kinase C beta)
- PRKDC (protein kinase, DNA-activated, catalytic subunit)
- PTEN (phosphatase and tensin homolog)
- PTPA (protein phosphatase 2 phosphatase activator)
- PXN (paxillin)
- RB1 (RB transcriptional corepressor 1)
- RCAN1 (regulator of calcineurin 1)
- RELA (RELA proto-oncogene, NF-kB subunit)
- RPA1 (replication protein A1)
- RPA2 (replication protein A2)
- RPS6 (ribosomal protein S6)
- RYR2 (ryanodine receptor 2)
- S100B (S100 calcium binding protein B)
- SET (SET nuclear proto-oncogene)
- SMN1 (survival of motor neuron 1, telomeric)
- SNCA (synuclein alpha)
- STAT1 (signal transducer and activator of transcription 1)
- SYK (spleen associated tyrosine kinase)
- TLE1 (TLE family member 1, transcriptional corepressor)
- TNF (tumor necrosis factor)
- TOP1 (DNA topoisomerase I)
- TSC1 (TSC complex subunit 1)
- TSC2 (TSC complex subunit 2)
- UBASH3B (ubiquitin associated and SH3 domain containing B)
